# Regulation of endogenous retroelements

Organism: Rattus norvegicus
Source: Reactome, Enrichment Map gene sets
Note: members projected from human orthologs

Genes (47):
Zfp808l3, Pphln1, ENSRNOG00000066901, H2az2, Zfp563, Zfp54, H2ac18, Zfp472, Zfp239l1, H3c15, Zfp317, Atf7ip, Zfp354a, LOC102546572, H2bc1, Zfp382, Zfp869, H3f3b, LOC120094816, H4c1, Mphosph8, Hist1h2bc, Zfp950, Hist1h2bo, Zfp708,
Tasor, LOC108348302, H2ac4, Zfp324, Zfp629, H2bc12, Morc2, H2ab2, H2bc27, Hist1h2bq, Zfp867, Zfp52, ENSRNOG00000062927, Setdb1, Zfp868, Zfp870, H2ax, Giot1, H2ac10, Trim28, Cbx5, H2aj

Identifier: 10187191
